Organism: Caenorhabditis elegans
Source: WormEnrichr library RNAi Phenotypes WormBase 2018
Set type: genes associated with a phenotype

Genes (36):
- ard-1 (3-hydroxyacyl-CoA dehydrogenase;3-hydroxyacyl-CoA dehydrogenase type-2)
- C08F8.2 (ATP-dependent RNA helicase SUV3 homolog, mitochondrial)
- cct-5 (T-complex protein 1 subunit epsilon)
- col-60 (Nematode cuticle collagen N-terminal domain-containing protein)
- ddx-15 (Pre-mRNA-splicing factor ATP-dependent RNA helicase ddx-15;RNA helicase)
- dkc-1 (Putative H/ACA ribonucleoprotein complex subunit 4)
- elo-3 (Putative fatty acid elongase 3)
- emb-9 (Collagen alpha-1(IV) chain)
- F58B3.4 (NUC153 domain-containing protein)
- fzo-1 (Transmembrane GTPase fzo-1)
- ggtb-1 (putative geranylgeranyl transferase type-2 subunit beta)
- hpo-8 (Very-long-chain (3R)-3-hydroxyacyl-CoA dehydratase hpo-8)
- hsp-110 (Heat shock protein 110)
- lars-2 (leucine--tRNA ligase)
- lgc-54 (Ligand-Gated ion Channel)
- lin-40 (DIOX_N domain-containing protein;ELM2 domain-containing protein)
- lpd-3 (Bridge-like lipid transfer protein family member 1 C-terminal domain-containing protein)
- mdt-15 (Mediator of RNA polymerase II transcription subunit 15)
- mig-15 (Serine/threonine-protein kinase mig-15)
- ooc-5 (Torsin-like protein)
- pars-2 (Anticodon-binding domain-containing protein;Proline--tRNA ligase;putative proline--tRNA ligase, mitochondrial)
- pbrm-1 (Bromo domain-containing protein;HMG box domain-containing protein)
- pha-2 (Homeobox protein HEX homolog pha-2)
- pqn-87 (MATH domain-containing protein)
- rps-15 (Small ribosomal subunit protein uS19)
- rps-15A (Ribosomal Protein, Small subunit)
- rsr-2 (SRRM2 protein homolog rsr-2)
- rtcb-1 (RNA-splicing ligase RtcB homolog)
- trmt-6 (tRNA (adenine(58)-N(1))-methyltransferase non-catalytic subunit TRM6)
- ufd-3 (PUL domain-containing protein;Ubiquitin fusion degradation protein 3 homolog)
- W03F9.1 (ZPR1 jelly-roll domain-containing protein;Zinc finger protein ZPR1 homolog)
- Y39A1A.22 (Xenotropic and polytropic retrovirus receptor 1 homolog)
- Y48A6B.3 (Putative H/ACA ribonucleoprotein complex subunit 2-like protein)
- zhit-3 (Box C/D snoRNA protein 1)
- ZK512.2 (ATP-dependent RNA helicase;putative ATP-dependent RNA helicase DDX55 homolog)
- ZK856.7 (uncharacterized protein)

Gene set: developmental delay postembryonic WBPhenotype:0000045
